Organism: Mus musculus
Source: Enrichr library MGI Mammalian Phenotype 2017
Set type: genes associated with a phenotype

Genes (51):
Csf2, Fgfr2, Spint1, Stk11, Hand1, Wdr83, Slk, Plk2, Wnt2, Pdgfra, Ppard, Npm1, Wnt7b, Akt1, Pnpla6, Socs3, Fgg, Gjb5, Dlx3, Mapk1, Ncoa6, Ccnf, Esx1, Thbd, Ss18,
Ctbp2, F2r, Arnt, Dap3, Il11ra1, Utf1, Etv2, Ube2l3, Pkd1, Abca1, Rtl1, Cox7c, Vhl, Plac1, Met, Ascl2, Prl4a1, Prdm1, Prl8a2, Trip12, Mapk14, Cul7, Raf1, Pdpk1, Pparg,
Gjb2

Gene set: MP:0001712 abnormal placenta development
